# HSFY1 (heat shock transcription factor Y-linked 1)

Organism: Homo sapiens
Source: ChEA3 tissue library, endocrine glands
Content: genes co-expressed with the factor in samples of this tissue

Co-expressed genes (300):
SC22CB-1E7.1, UBE2V1P2, PPP1R14D, RCVRN, AC006026.1, ACER1, POM121L6P, RP11-212P7.1, CH17-258A22.4, TBC1D3P4, TRIM53AP, DBX1, DPRXP5, ZSCAN5C, EXOC5P1, RP11-700P18.2, CTD-2561J22.3, RP11-934B9.3, DDX10P2, RP11-227D13.2, LHFPL7, CTD-2381F24.1, RPL23A, SCT, RPL34P21,
RP11-411G7.2, RPS10P3, AC060834.2, PTP4A2P2, RTP3, FAM120A2P, PHF5AP1, GPR63, RP11-809N15.3, FDPSP2, RP3-337H4.6, RP11-956A19.1, THAP12P7, RP11-349G13.1, LLNLF-173C4.1, ALG3P1, AC027612.4, PDE4DIPP4, LAMTOR3P2, RP11-390F4.2, RP11-529F4.1, RP11-47G11.2, RP11-8J23.1, RP11-65B7.2, HMGB3P9,
MAGEE2, CLECL1, RP11-395P16.1, SERPINB10, AC005822.1, RP11-231C18.3, RP11-119F19.4, RP11-398J16.1, RNF148, PFN1P11, RAD51L3-RFFL, AC109486.1, RP11-155G14.5, CARM1LP, SUCLG2P2, TUBBP2, PRDX3P4, MTND4P4, ABCB11, RP11-21G15.1, HMGB1P37, KB-1592A4.16, RPS3AP14, RP1-203P18.1, NPM1P31,
RP11-379B18.1, C1QTNF2, KLRC4, TCHH, DQX1, CCDC190, RP11-486O13.3, LBX2, TSGA10IP, EYS, RP11-728C8.1, RAB5CP1, RP11-8P13.1, OTUD6A, RP5-875O13.6, FAM241B, RP11-453D16.2, RPS3P7, PABPC1P1, RP1-315G1.1, DNM1P46, CTD-3214H19.12, CALHM5, MEMO1P1, GS1-21A4.2,
RP11-480I12.9, CTD-3107M8.1, OR5F1, TEDDM2P, RP11-83M16.1, MTND4P5, MTND1P27, CBX1P3, U66059.29, RP1-56K13.6, CCR12P, PRSS59P, IPPKP1, RP11-126O22.9, POTEB, OR7E104P, RP11-748L13.7, RP11-550C4.4, PSMD8P1, RPS20P5, KRTAP10-6, RP11-813P10.2, CIR1P1, RP4-654H19.2, BTF3L4P4,
RP11-748L13.2, PTGER4P2, FABP5P1, SNRPGP10, RP11-417J1.3, OR1K1, RP11-368J22.2, AC004980.8, RP4-603I14.3, PPIAP27, RP11-169K17.2, MIX23P1, DRD5, DOC2B, CTD-2528L19.3, SPCS2P1, AC133141.1, RPL37P1, RP11-777B9.4, RP11-401N16.2, PRR25, ACP3, NXPH3, GABRB1, SP3P,
CH17-8C20.5, OR52N4, CBX1P1, RP11-262D11.2, SAGE4P, LLNLR-271C9.1, RP11-49G2.4, EIF4BP8, RP11-126D17.1, GAPDHP24, RPL17P26, RPL35AP32, CLEC4E, OR8S1, RP11-404P21.8, TMEM270, RP11-380G5.3, CFL1P6, GDPD4, PMCHL1, RPSAP66, RP11-365H23.1, AC010287.1, AC108448.2, TM2D1,
RP11-432F4.2, RNASE13, TWIST2, HNRNPA1P65, RPS18P6, ADH5P4, RP11-167N24.3, AC073551.1, RPL37AP1, NIFKP3, RP4-725G10.3, CYP2AB1P, RHBDF1P1, RPL35P4, DND1, RTN4IP1, TXNDC2, SOX8, PKD1L1, RP11-172F4.2, BOLA3P3, CTD-2515H24.1, RPGR, RPS7P3, NTSR1,
RPS27AP2, RP1-140K8.2, OSTCP1, AC004129.9, ARX, RP11-709A23.2, CTB-31N19.4, AC007041.2, RAD23BP1, PABIR1, SPDYE19P, RP11-219G10.1, RPL12P15, RPL36AP29, BOLA2P2, AGGF1P8, SYCE2, PPIAP23, RAET1E, PDGFRL, SAMM50, HENMT1, MUCL1, RP11-371A22.1, RP11-752P2.2,
AC080125.1, FOXH1, RP11-568G11.4, RP11-266I3.1, RPS3AP43, NUP210L, RPL7AP3, RP4-669L17.8, RP11-298C3.2, RPL17P25, RP11-429P3.2, TSPAN6, RPL31P1, MYL12BP1, SMIM12, TLCD3B, TLCD5, ADAM8, ANXA8, TTLL2, C8orf58, RPL37P15, CTD-2132N18.3, EED, CCDC27,
RPL35AP33, RP11-26H16.1, MAP1A, MATN4, PFN4, TSSK3, VWA3B, TSSK6, RP4-781L3.1, AC109829.2, PCDHB19P, NOP56, ZNF426, RPL35P2, OR2A4, DCP1B, GAPDHP25, RPL5P14, AC092798.2, CNGA4, RPL13, AF121897.4, AL513122.1, AC010412.1, AC022405.1,
RPL5P32, RP11-629F19.1, ZNF92, RP11-510M2.7, RP11-83M16.3, ELOA3BP, RP11-290H9.2, RP11-360D2.2, RP11-520H14.1, PI3, RP11-20I20.1, RPL21P123, RPL23AP61, ALMS1P1, COX18, WASHC2FP, GXYLT1P5, RP11-342F17.2, TXNL4A, RDH14, RP11-221H10.2, RPL29P25, RP11-561B11.1, RP11-234N17.1, TBX1
